Disease: mitochondrial myopathy
Species: Drosophila melanogaster
Database: Alliance of Genome Resources disease annotations
Description: A myopathy that is characterized by mitochondrial dysfunction.
Identifier: DOID:699
Synonyms: Luft's disease; Luft disease; megaconial myopathies; Megaconial Myopathy; Mitochondrial Myopathies; Pleoconial Myopathies
Parent terms: is a myopathy; is a Mitochondrial Cytopathy
Child terms with annotated genes: episodic mitochondrial myopathy with optic atrophy and reversible leukoencephalopathy (1); mitochondrial myopathy and ataxia (1); myopathy, lactic acidosis, and sideroblastic anemia (2); mitochondrial DNA depletion syndrome 12a (2); mitochondrial DNA depletion syndrome 12b (2); mitochondrial DNA depletion syndrome 14 (1); mitochondrial DNA depletion syndrome 15 (1); isolated mitochondrial myopathy (3); NARP syndrome (1); combined oxidative phosphorylation deficiency 3 (1); chronic progressive external ophthalmoplegia (12); mitochondrial encephalomyopathy (32); Mitochondrial DNA Depletion Syndrome, Hepatocerebral Form, Autosomal Recessive (1)
Evidence codes: IEA electronic annotation

Associated genes (10):
- Dna2 (DNA replication helicase/nuclease 2): implicated via orthology, IEA based on DNA2 (Hsa)
- sesB (stress-sensitive B): implicated via orthology, IEA based on PET9 (Sce), SLC25A4 (Hsa)
- CG3021 (uncharacterized protein): implicated via orthology, IEA based on TRMU (Hsa)
- Cox10 (Cytochrome c oxidase assembly factor 10): implicated via orthology, IEA based on Cox10 (Mmu)
- CG32281 (uncharacterized protein): implicated via orthology, IEA based on TRM5 (Sce)
- Ant2 (Adenine nucleotide translocase 2): implicated via orthology, IEA based on PET9 (Sce), SLC25A4 (Hsa)
- CG31229 (uncharacterized protein): implicated via orthology, IEA based on TIM22 (Sce)
- Mp (Multiplexin): implicated, CEA (PBac{WH}Mp<f07253>) PMID:23454281
- IscU (Iron-sulfur cluster assembly enzyme): implicated via orthology, IEA based on ISU1 (Sce), ISU2 (Sce)
- eya (eyes absent): marker via orthology, IEA based on EYA1 (Hsa)

Further genes annotated to more specific terms (46):
- CG7506 (uncharacterized protein)
- CG30100 (uncharacterized protein)
- bib (big brain)
- Eglp1 (Entomoglyceroporin 1)
- RnrS (Ribonucleoside diphosphate reductase small subunit)
- levy (levy)
- CG42376 (uncharacterized protein)
- mt:ND3 (mitochondrial NADH-ubiquinone oxidoreductase chain 3)
- Cox11 (Cytochrome c oxidase copper chaperone COX11)
- mt:ND1 (mitochondrial NADH-ubiquinone oxidoreductase chain 1)
- CG3803 (uncharacterized protein)
- Top3alpha (Topoisomerase 3alpha)
- ValRS (Valyl-tRNA synthetase)
- Fdx1 (Ferredoxin 1)
- mt:CoIII (mitochondrial Cytochrome c oxidase subunit III)
- ValRS-m (Valyl-tRNA synthetase, mitochondrial)
- mEFTs (mitochondrial translation elongation factor Ts)
- CG31008 (uncharacterized protein)
- Pus1 (Pseudouridine synthase 1)
- ScsbetaA (Succinyl-coenzyme A synthetase beta subunit, ADP-forming)
- SdhB (Succinate dehydrogenase, subunit B (iron-sulfur))
- PolG1 (DNA polymerase gamma subunit 1)
- Chchd2 (Coiled-coil-helix-coiled-coil-helix domain containing 2)
- ATP7 (ATP7)
- mt:ND5 (mitochondrial NADH-ubiquinone oxidoreductase chain 5)
- mst (misato)
- mt:ATPase6 (mitochondrial ATPase subunit 6)
- AIF (Apoptosis inducing factor)
- TFAM (mitochondrial transcription factor A)
- Mrm2 (Mitochondrial rRNA methyltransferase 2)
- Fbxl4 (F box and leucine-rich-repeat gene 4)
- PolG2 (DNA polymerase gamma subunit 2)
- Drip (drip)
- Eglp2 (Entomoglyceroporin 2)
- rnh1 (ribonuclease H1)
- Scox (Synthesis of cytochrome c oxidase)
- CG13018 (uncharacterized protein)
- Eglp4 (Entomoglyceroporin 4)
- RnrL (Ribonucleoside diphosphate reductase large subunit)
- CG31007 (uncharacterized protein)
- COX6B (Cytochrome c oxidase subunit 6B)
- SdhBL (Succinate dehydrogenase, subunit B (iron-sulfur)-like)
- TyrRS-m (Tyrosyl-tRNA synthetase, mitochondrial)
- dnk (deoxyribonucleoside kinase)
- mtDNA-helicase (mitochondrial DNA helicase)
- Opa1 (Optic atrophy 1)
